Clic5
Mus musculus, miEAA, miRTarBase mature

microRNAs (12):
- mmu-miR-6902-3p
- mmu-miR-467f
- mmu-miR-1947-5p
- mmu-miR-96-5p
- mmu-miR-199a-5p
- mmu-miR-669c-3p
- mmu-miR-466f-3p
- mmu-miR-182-5p
- mmu-miR-6908-3p
- mmu-miR-466q
- mmu-miR-199a-3p
- mmu-miR-377-3p
